Organism: Homo sapiens
Source: ChEA3 tissue library, other lower GI
Content: genes co-expressed with the factor in samples of this tissue

Co-expressed genes (300):
OR5L2, BPIFB5P, SPANXN1, RP11-463H24.1, AP000949.1, OR5M6P, LCE2D, RP11-738O11.12, RP3-455E7.1, RP4-614C10.5, RPS26P24, CTB-60B18.15, RP11-1137G4.4, KRT43P, RPL23AP39, SPANXB1, PCMTD1P3, OR10N1P, OR4A1P, CES1P2, MAGEB2, LCE3D, RP11-468N14.10, MAGEA2B, OR5D13,
AP000647.3, IGHV3OR16-10, SOX14, SPANXA1, SPANXA2, XAGE1B, XAGE1A, RP11-536C10.5, STYXL2, IGHV3OR16-8, IGLVI-56, SOX1, HMGN1P11, APCDD1L, IGKV1-13, DDX43P3, HHIPL2, KRT79, TULP3P1, FUCA1P1, RP11-80F22.8, LRRC38, CTB-31N19.4, KRTAP10-6, RP11-813N20.2,
UGT2B26P, RGS21, IGLV6-57, CALCA, IGHG2, IGHV3-60, RP11-290I21.2, AREG, PPP1R12BP2, RFX8, KRTAP13-2, AKR1C1, RP11-1212A22.8, OR6B3, TRIM51FP, RP11-468N14.6, OR4C11, PASD1, DAMA-236L13.19, PCOLCE2, RFPL4AP6, ERFE, SPANXD, FOXG1, IGHV3OR16-9,
FTLP4, MARCHF11, OTOP1, IL36B, ALG1L14P, KRTAP10-11, PSMC1P5, IGHVII-31-1, OR5D17P, SLC35G4, Z84721.4, LY6G6D, KRTAP10-5, IGLV2-33, AC026185.1, AC079767.3, BPY2, BPY2B, BPY2C, CH17-223I5.1, GS1-542M4.3, LCE3B, OR4S2, OR5D18, OR5H4P,
RP11-196G18.1, RP11-294C11.7, RP1-203C2.4, MTHFD2P4, WFDC10A, KCNN4, OR5M10, OR7G3, AC097463.1, NEK2P2, ILF2P2, RP11-1379J22.7, TCP11X3P, KRTAP6-2, OR8F1P, PRAC1, RP11-419C19.3, CTC-512J14.1, CST8, OR4K13, OR5AS1, OR6Y1, CRYAA, RP13-644M16.1, RP11-448N11.2,
RP11-583F24.3, PDCL2P1, RP11-457K10.2, TRIML1, RP11-108B14.1, VN1R6P, OR4C7P, RP11-19J5.1, MPPE1P1, RP11-5P18.10, KRT83, OR1S1, LSM6P2, PPBPP2, RP1-263J7.2, RP11-83M16.1, RP13-644M16.2, RPSAP39, AC013269.5, RP11-223J6.1, IGHV7-56, OR9Q2, RP11-508N22.6, RP11-298A10.2, MAGEB4,
WBP1LP7, PRDM13, OR8U1, OR8U8, SLC20A1P3, VN1R4, CDY1, TRBV8-2, RP4-800G7.1, AC103563.4, IGHV3-75, POTEA, OR1F1, RP11-468N14.4, MTCO3P18, KRT6B, TRBJ2-7, GCNT1P4, AC006987.5, OR52M1, OR14J1, DYNLL1P6, IGHV3-43, TRIM64EP, SLCO1B3,
OR6C2, SMPD4P2, NOX1, RP11-125O5.2, OR5AU1, ATP5MC1P6, AC092568.1, OR4D11, RP11-332E4.1, OR2T5, IGKV2OR2-1, OR6Q1, CLK2P1, TRIM51HP, RP11-1396O13.14, OR9G1, RP11-1006G14.3, CTD-3214H19.16, RP13-177J6.3, RXFP3, ACTRT1, PPIAL4C, OR4D5, OR5J2, OR10J6P,
OR1G1, RPS3AP1, IGLV3-29, RP11-328P23.2, IGHV3-65, MAPKAPK5P1, H3P26, LL22NC03-88E1.18, RP11-74K11.1, IGHG4, IGHG3, POM121L2, RP11-402P6.12, AC009286.1, TRIM43B, IGKV2-40, RNASEH1P2, TRMT112P3, UGT1A11P, BCRP8, OR10J5, RP11-361F15.5, TAAR9, OR11M1P, FGFR3P5,
IGHV3-6, OR2T33, LL22NC03-24A12.9, CTD-2571L23.9, CYLC1, AC090094.1, OR2T29, CD70, RP11-959F10.5, PRPS1L1, GMCL2, SLC17A6, SSU72L3, RP11-443P15.2, RP5-991C6.2, GAL3ST2, GPR101, AC009474.2, PTPRO, PRAMEF8, AC013444.1, HAUS6P2, RP11-414C16.1, C10orf90, GARIN5B,
SPATA31A5, LCE5A, OR8D4, RP11-1012A1.10, OR3A5P, RP11-1267H10.4, CTD-2200P10.1, IGHV2-26, PYGB, OR52A1, ATP6V1E1P1, IGKV1OR2-1, AQP7P3, SERPIND1, CTA-444M12.3, TFF1, MAGEB16, DEFB106A, IGHV1OR15-6, MC3R, OR2L2, RP11-460N20.3, RP11-109M19.4, RIOK3P1, OR10G3,
RP11-10E6.1, RP11-618I10.2, RP11-612J15.3, PRAMEF32P, RPS3AP23, NXNP1, PRAMEF7, CTB-25J19.1, OR7H1P, VN1R71P, RPL12P45, CCNQP3, PFN1P12, TFAP2D, OR8D1, RP11-155G15.3, MTND5P33, RP11-351E7.2, AL022344.2, CTB-180A7.8, IGKV3D-15, ZYG11AP1, IGHV1OR15-9, RP11-361A23.3, FOXE1

Transcription factor: LHX3 (LIM homeobox 3)
